autosomal dominant nonsyndromic deafness 75
Drosophila melanogaster, Alliance of Genome Resources disease annotations

An autosomal dominant nonsyndromic deafness that has material basis in heterozygous mutation in the TRRAP gene on chromosome 7q22.1.

Identifier: DOID:0112166
Synonyms: autosomal dominant deafness 75; DFNA75; HEARING LOSS, AUTOSOMAL DOMINANT 75
Parent terms: is a autosomal dominant nonsyndromic deafness
Evidence codes: IEA electronic annotation

Associated genes (1):
- Nipped-A (Nipped-A): implicated via orthology, IEA based on TRRAP (Hsa)
